granular
Homo sapiens, Harmonizome dataset GeneRIF Biological Term Annotations

Set type: biological term
Association: gene-biological term associations from literature-supported statements describing functions of genes
Measurement: association by literature curation

Genes (83):
ABCA12, BCL2, CAT, CD244, CD52, CD68, CLIP1, CXCL10, CXCL8, CXCL9, DKK3, DUSP2, FAIM2, FGF2, GAST, GJA3, GJC1, GNLY, HCST, HPSE, HRAS, IL10, IL15RA, IL17A, IL2RA,
IL6, INHA, ITGA2B, ITGB3, KIR3DL1, KLRC1, KLRC2, KLRK1, LAMP3, LGI3, LOC643387, M6PR, MAP1LC3A, MAP2K1, MAP3K8, MAPT, MCL1, MICA, MKI67, MLANA, NIPAL4, NOS2, NOTCH3, PIN1, PLP2,
POF1B, PRTN3, PTEN, PTGS2, REN, S1PR5, SEPTIN4, SEPTIN8, SFTPA1, SFTPD, SHH, SOD1, SOX10, SPINT1, SPP1, STAT3, STAT5B, SULT2B1, TARDBP, TGFB1, TGFBI, TGM2, TNF, TRD, TRG,
TYROBP, UCHL1, UCP2, WDR46, WFS1, ZBTB20, ZCCHC17, ZNF750
